Organism: Rattus norvegicus
Source: Alliance of Genome Resources disease annotations
Evidence codes: IEA electronic annotation

Associated genes (1):
- Syn1 (synapsin I): implicated via orthology, IEA based on SYN1 (Hsa)

Disease: X-linked epilepsy with variable learning disabilities and behavior disorders
An epilepsy characterized by epilepsy with variable learning disabilities and behavioral disorders in some patients that has material basis in heterozygous or hemizygous mutation in the SYN1 gene on chromosome Xp11.3-p11.2.
Identifier: DOID:0112122
Synonyms: EPILX; EPILX1; X-linked bathing epilepsy; X-linked epilepsy 1 with variable learning disabilities and behavior disorders; X-linked epilepsy-learning disabilities-behavior disorders syndrome; X-linked epilepsy with reflex bathing seizures
Parent terms: is a Epilepsy, X-linked, with or without impaired intellectual development and dysmorphic features
